Organism: Mus musculus
Source: miEAA, GO Annotations indirect mature

microRNAs (2):
mmu-miR-15a-5p mmu-miR-34b-5p

microRNA set: post-embryonic body morphogenesis (GO:0040032)
